Transcription factor: kipf (kipferl)
Species: Drosophila melanogaster
Database: TransmiR v3, ChIP-seq

Level 1: binding at a predicted promoter (98):
- dme-mir-9378
- dme-mir-4965
- dme-mir-4959
- dme-mir-9370
- dme-mir-2501
- dme-mir-4987
- dme-let-7
- dme-mir-999
- dme-mir-4969
- dme-mir-4972
- dme-mir-4961
- dme-mir-9375
- dme-mir-4946
- dme-mir-282
- dme-mir-9385
- dme-mir-4968
- dme-mir-33
- dme-mir-969
- dme-mir-279
- dme-mir-4970
- dme-mir-4943
- dme-mir-2282
- dme-mir-9381
- dme-mir-4957
- dme-mir-966
- dme-mir-4967
- dme-mir-2535b
- dme-mir-125
- dme-mir-2a-1
- dme-mir-4948
- dme-mir-190
- dme-mir-983-2
- dme-mir-4910
- dme-mir-11
- dme-mir-2a-2
- dme-mir-9376
- dme-mir-276a
- dme-mir-929
- dme-mir-2493
- dme-mir-1003
- dme-mir-2b-2
- dme-mir-3643
- dme-mir-932
- dme-mir-988
- dme-mir-4960
- dme-mir-983-1
- dme-mir-1001
- dme-mir-998
- dme-mir-9377
- dme-mir-2281
- dme-mir-281-1
- dme-mir-1017
- dme-mir-4916
- dme-mir-2283
- dme-mir-4915
- dme-mir-210
- dme-mir-4978
- dme-mir-987
- dme-mir-4962
- dme-mir-4947
- dme-mir-997
- dme-mir-8
- dme-mir-275
- dme-mir-92a
- dme-mir-284
- dme-mir-10
- dme-mir-14
- dme-mir-2500
- dme-mir-4964
- dme-mir-4952
- dme-mir-1015
- dme-mir-996
- dme-mir-2b-1
- dme-mir-4971
- dme-mir-4976
- dme-mir-967
- dme-mir-1007
- dme-mir-92b
- dme-mir-314
- dme-mir-965
- dme-mir-4945
- dme-mir-4918
- dme-mir-4954
- dme-bantam
- dme-mir-7
- dme-mir-10404
- dme-mir-4985
- dme-mir-9384
- dme-mir-100
- dme-mir-307a
- dme-mir-281-2
- dme-mir-4977
- dme-mir-184
- dme-mir-2496
- dme-mir-984
- dme-mir-288
- dme-mir-305
- dme-mir-956
